Relations of Homo sapiens PATJ in MSigDB transcription factor motif sets, through Pathway Commons

PATJ has its expression controlled by FOXO4; GABPA; GABPB2; SP1; STAT1.